integrin alpha11-beta1 complex
Homo sapiens, miEAA, miRPathDB GO Cellular component mature

microRNAs (1):
- hsa-miR-29a-3p
